GO term: tricarboxylic acid cycle heteromeric enzyme complex
Species: Nakaseomyces glabratus CBS 138
Database: Gene Ontology annotations
Description: Any of the heteromeric enzymes that act in the TCA cycle.
Identifier: GO:0045239
Synonyms: TCA cycle enzyme complex
Parent terms: is a catalytic complex; part of cytoplasm
Child terms with annotated genes: oxoglutarate dehydrogenase complex (1)
Aspect: cellular component
Evidence codes: IEA electronic annotation

Genes annotated directly (1):
- CAGL0A01045g: part of, IEA

Further genes annotated to more specific terms (1):
KGD2
